Organism: Homo sapiens
Source: TFLink, small- and large-scale evidence (part 2 of 2)

Targets, continued:
TRDC, BCL6, MYO9B, TAF4, ISG20L2, NAA60, AK9, DRC7, NSA2, ARHGEF37, ANXA5, SNCG, RFPL2, TRIM3, ABAT, SLC9D1, CAMK2B, PALD1, SH2D4B, ING3, C19orf38, ZC3H10, NCBP1, DHX58, TRIM11,
CACNB4, DIAPH2, EHBP1, ACSF3, CALML5, DNAJC11, RMI2, TMEM125, ACOX1, DISP3, SLC14A1, ALG1, PIM2, CRYBG2, SRBD1, CPS1, CCDC175, LMNA, KNTC1, RP9, CELF1, OAF, PHF21A, SH3GL1, ZNF565,
WSCD1, DDI1, DPP10, NFE2L1, CTTNBP2, ACYP2, DNAJC13, AKNAD1, FAM193A, SHF, FMNL3, RRS1, ANO4, CA8, PHB2, PKD1L1, WDR6, TUBB2A, LUZP2, PLEKHD1, SNRPC, ARMCX6, TLN2, CTHRC1, TRIM45,
COL17A1, DLG5, FAM168A, A1BG, SQOR, CSMD2, TFDP2, RHEX, ZHX1, AMPD3, PHKB, LMOD3, CAV3, PSMD1, CSRNP3, PSMC2, COMMD3-BMI1, RPS29, TCTN1, CHAC2, GAREM1, GAS1, PDPN, PLXDC2, WFDC2,
EPHX4, IP6K3, CSF3R, PKNOX2, CENPH, DRC8, LRRN4, CRK, MARCHF6, NFYC, ADGRG2, PAAF1, DECR2, NTHL1, ZMYND11, PRKG1, AKAP6, GTSF1, RDH10, PPBP, IL4, MTMR2, SCPEP1, KANSL1, SMIM24,
PRDX1, ERCC1, AMACR, NOMO3, MTHFS, WNT11, TNS2, RAP2B, CNTLN, ZNF804A, RAB23, TMEM174, KRTAP10-6, CYFIP2, B3GALT5, EWSR1, DIP2C-AS1, GPER1, BET1, RASSF4, SYNPR, SLC11A1, IGLL1, ZNF442, ARHGEF4,
EIF4A2, SULF1, TXNDC16, ZNF77, LDB2, CLXN, ATP13A3, CARD10, AKAP3, RPRM, TGFB2, ZNF708, BMP4, NAGA, PLA2G3, TNIP1, VPS37D, ARPC1B, ARL6IP5, TMCO1, ARMC3, FLRT3, ABI2, MPHOSPH9, SLC6A8,
TNFAIP2, HLA-B, UBASH3B, USP2, SPZ1, LYSMD4, MGARP, MAP3K11, CD48, FNTB, YWHAZ, SLC23A1, NAV2, FBRS, BTRC, RHBDL3, TTC27, AP3M1, CALM2, TECTA, SALL2, WIPI1, PDZD2, UTS2R, MYLIP,
SNAI2, BDKRB2, C12orf56, CRTAC1, RBFOX1, GINM1, ZW10, PDE1B, ELMOD3, GPR151, PTPRQ, BRMS1L, CFAP91, REV3L, WDR90, WDR24, MANBAL, SULT1A2, TRAC, WASF1, HYCC2, KIFC3, HPD, DNAJC7, GABRG3,
MADD, CFI, LAS1L, POLR3K, HCAR1, DCLRE1B, TOGARAM2, TTBK2, XRCC6, WDR44, TSC22D3, IGFL4, ABCB9, AANAT, COX14, GIGYF2, ANKS1A, TMSB15B, PUM1, RILP, TMEM62, NR3C2, KCTD10, AACS, MAF,
STAC2, KIF6, C2CD4A, MBTPS1, TIAM2, SPPL2B, FOXO3, IFITM1, TYW3, ZSWIM6, ATF7IP, LAMB4, SPRY1, TPGS2, APOD, ANXA1, MUC15, MRPS23, CCNA2, ALDH1L1, IRX2-DT, RFX5, SPATS1, GRIK3, ASB18,
SH3BP2, SH3BP1, CCDC102B, BMP7, PI4KA, LGALS13, PCM1, CAVIN1, GAPVD1, NUDCD3, HOXB9, PSMG4, IPO8, DMKN, CYFIP1, PPM1L, TG, TSPAN1, EPB41L4A, LAMA2, FANCG, TRIM8, SLC14A2, CSTB, ITGB2,
ZNF385B, PKD1L2, MVP, ZNF594, PCGF3, HEATR4, LMNB1, TMEM209, VAMP2, SNX5, RAD23B, PDE4A, PAPSS1, KLHL26, MYLK2, WNT6, TLDC2, COPS2, KIF3B, RBM24, TBC1D24, SLA, RAB2B, DEPDC1, DHTKD1,
MDM4, SHD, ADAMTSL5, EPS15, EPB41L2, PPM1B, MOK, KRT7, NTAN1, INPP5F, TREML4, SH3D19, BMP2K, CD200R1, UCK1, METAP1D, C1QTNF7, NAGPA, CAMK1, FAM107B, LARP6, SPATA13, ANKH, TRIM55, TIMM10,
SERINC4, BAZ2B, GALNT14, KCNE4, PCNX4, UBE2Q2, GRIA2, CCDC110, PLK1, FAM151B, MYO5C, OPCML, TRPS1, CAP1, GOLM1, SRM, ARRDC4, CCR9, NKAIN1, PARN, SLC67A2, SYNE4, PLEKHG7, SSBP3, ATG7,
ZBTB6, SCN4B, FAH, GRIPAP1, SSC4D, MAFK, AIFM1, SPAAR, CEP350, TTC9, NTRK2, PASK, SLC71A2, HADHA, GAB1, DEPDC1B, HERC2, CD58, RGS3, PKP3, TRIM32, GLT8D2, NRP2, PCCA, LCP1,
CNKSR2, DEPTOR, FGF10, TSR2, WFIKKN1, GABRQ, HTATSF1, DDX11, ZNF609, KLHL1, IL18, SIDT1, TOM1L2, MAPK12, SLC35G2, LMBR1L, EEF1G, AGBL5, UXS1, PPA1, EPB41, PKHD1, HKDC1, EIF2S1, CEP85L,
SLC66A3, FMN1, SLC40A1, FERMT3, TJAP1, AQP4, CD9, LARGE1, NEURL3, CYP51A1, LIAS, F2RL1, FBXO11, KHSRP, KIF1A, ING4, SH2D4A, SPTLC1, ZHX3, LZIC, CEP89, MCTP1, KCNAB3, PARD3B, DRD3,
FBF1, BMERB1, RAD51B, PRKAA2, TMEM198, TMEM100, FAAH2, URB1, MNT, VASH2, CRBN, BLM, GMDS, HOXB5, LINC02694, CDC40, A2ML1, BRINP1, SCLY, CARF, KLHL4, SMG7, CCDC89, SRGAP1, CAMK2D,
DSCC1, AADAT, BACE2, MMP26, TAB3, ZNF140, MARS1, RFTN1, EFNA5, TEX46, ABI1, THUMPD1, CST5, EXOC6B, SPSB3, MPND, KMT5C, PIP4K2A, ANKRD13D, EXPH5, KLHDC8A, SEC22B, GNG11, APLNR, ARK2N,
KDM1B, FAM120B, UMODL1, CLN8, PABIR2, TOMM5, SLCO2B1, MAPK6, LCA5L, CISD3, TMPRSS4, NUBP2, ROBO2, MFNG, PXT1, HRK, KLHL5, RAB30, ABLIM2, RB1, MGLL, PDE7B, DUSP3, BIVM-ERCC5, COLQ,
SH3GLB1, RABGAP1L, RSPO2, OR51F1, FGFBP1, OGFRL1, PARP1, TTLL8, CCNY, ANKRD13A, BCAS3, RPS9, KRIT1, CLDN9, SMCO4, GFPT2, BLCAP, DACT1, ZNF670, UTRN, VOPP1, NPC1, SERPINA9, ZNHIT1, TPO,
ASPH, FOXP1, MGAT1, ZBTB3, ABCB11, SF3A3, PRMT8, CASTOR3P, THEMIS, TRAJ10, BMPER, ANKRD22, ZC3H12C, TMSB15A, SLC25A42, SLC1A4, PIP5K1A, TMEM128, RGS6, CLCN6, KCNC3, HIBCH, PIPOX, UGT3A1, OXR1,
ZKSCAN2, RPA3, SART3, PNO1, ADIG, CTBP2, UMAD1, LNPK, EPHB3, COL27A1, WT1, LRTM2, FAIM2, CDKAL1, ZZZ3, DIAPH1, SLC25A45, TLCD4-RWDD3, EXOSC2, CSMD3, JCAD, FRS2, LARP7, MED31, RFXANK,
AAGAB, WNT5A, GRAMD1C, FAAH, CLIP4, ISX, SLC47A1, IGFBP5, SEPTIN9, CACNB3, MC4R, DRC1, SPTAN1, SDE2, MTR, DUSP10, SPNS1, DYNLL1, STAT1, CLEC3B, TMEM9, FBXO7, SRF, MAD1L1, SSR1,
RASSF6, TAF6L, ALPK1, FRMPD1, PPP1R14C, CENPT, ATP6V0D1, SLC25A47, WNK1, TRAV41, TMCC3, SGCG, HK2, POFUT1, TRMT10A, APOLD1, IGF2BP2, ZNF714, FADS2, BMP10, PRKAB2, PTBP1, TGFBR3, LAD1, MDK,
ZNF704, PIK3C2G, MTPN, MATN4, CWF19L2, SST, CALM3, DDIT4, FUBP1, TACR3, ZNF75D, ATXN10, ARTN, HOXB8, ZNF217, PPIL3, RHOD, CTXND2, LRRC9, RGS17, LIMA1, RBM44, FRZB, HTR1F, RC3H2,
IMP3, FZD2, CMIP, ESAM, CFAP20DC, PLAGL2, SERPINF1, KPRP, ADAM8, THBS1, SPPL2A, STIM1, PHB1, C10orf67, FAXDC2, STRA6, PKDCC, PLEKHG1, NAA30, KCNG3, SEMA4D, TRAPPC6B, DDR1, VAV3, ZNF474,
ITSN1, STN1, TMT1B, HTR4, SYNE2, RNF5, ZFAND3, CCDC6, ZNF268, RPF2, FILIP1, U2SURP, SYNGR3, PGM1, PHACTR2, ENTPD5, SHISA9, CD300LG, SYNGR4, COL6A3, AOX1, ZNF227, CNTN2, SVIL, GPR137C,
AMOTL1, SLC43A1, DZIP1L, ERAL1, BICRA, BLNK, USP18, GLIS1, GNAZ, KIAA2012, MSS51, PCSK6, DHRS7C, OR8B12, FOXH1, KIZ, MSRB3, PRICKLE3, MAN2A1, EP300, MEF2A, ERAP1, CENPS, EFNA1, YPEL2,
CXCL16, ERICH3, IFT140, OTUD5, HOXA1, PIK3C2B, AGPAT1, C6orf141, BTBD16, ALDH1A1, TRIM54, NOP9, DAO, OOSP2, PRRT1B, TBX22, YBX3, VAMP4, TRIM35, LRRC27, ACTRT3, SIX6, PEAR1, MEIS2, AMPD1,
NMB, TENM3, COL9A1, NFASC, CPSF4, HOXB2, ACAP1, KIF1C, ZDHHC4, GOLGA5, GORASP1, CTBP1, ETV6, FYB1, DAPK1, MAPK10, LRP6, IRX2, IPCEF1, TJP2, KIF12, SBF2, ADAM28, MED18, PCP4,
TMEM109, PBK, DOCK4, B3GALT2, ST8SIA3, KLF7, TBCD, CEBPB, CLMN, SREK1IP1, SLC9A9, ST8SIA4, MYBBP1A, IFITM3, RAB3D, AP1G2, CYP4F22, TCF7L2, MFHAS1, TRIB1, CTDSP2, RAD51D, TRAK1, TMEM14B, MEGF8,
IL23R, IDI1, MYOCOS, MPPE1, ME1, C2orf80, SHROOM2, DHRS3, AGAP1, ADAMTS10, ITPRIP, HAAO, SYNGR1, EIF2D, MRPS27, PIGF, FGF7, HNRNPR, MOB3C, WAC, TMEM160, TNFSF8, NOL4L, PATL1, COL28A1,
COA4, SH3BGRL, FGF12, ANAPC13, GRHL2, GPR62, ZNF146, CBR4, CABYR, LRP10, MSH5, SDC2, HHIP, HHATL, DMRT1, GADD45A, CABP1, CLIC1, QRICH1, MEGF6, SH2B3, FLT4, LMOD1, TMEM222, PPIP5K2,
LRTOMT, FGFR1, STX2, SCN4A, MAP9, HACD3, NDEL1, MPZL2, LGALS3BP, ABHD12, MYCN, PI4KB, C1orf232, PSPH, CCDC97, TRIL, HOXA10, PPP1R21, NAB1, HLA-A, REEP3, SINHCAF, VSIG10, NRP1, MTRFR,
ATXN1, PCDH9, CCDC157, INPP5K, RPL37, MRPS18C, CCDC186, TNRC18, ABCC9, WDR75, PRKCG, PAXBP1, ASCC1, PACS1, TBCE, CHAC1, NDUFB3, GIN1, PRKAR1B, IFT122, L3MBTL4, GAL3ST3, GTF2I, MYADM, TEX12,
CHST8, SETD6, PROK1, KLK6, SYTL5, CHURC1, IGSF9B, GJC1, RIMBP2, USP47, MECP2, FOXB1, ZNF532, DCTN1, C2CD2L, DCDC2, EIF1, IFI44L, SH3BGR, BCL9, SEPHS1, U2AF2, TNFRSF19, SH3BP4, FAM221A,
FAM234A, REXO2, RERE, NHLRC4, DNAH7, TATDN3, NF1, PTPA, SORCS1, SULF2, SLFN12, TMEM127, CFAP144, NKAIN3, PKIB, TEF, TPK1, ZBTB7C, COPS7B, GRM4, CCDC102A, NDUFV1, SOX12, NOAZFP, GON7,
PCGF5, SLC44A4, NUTM1, PDLIM7, SIDT2, GRAMD2B, CEP295NL, POFUT3, NR1H2, UBASH3A, SIRAL2, MKX, GAK, OVOL2, SHROOM3, STAT3, VDAC2, FRY, AGPAT3, THAP12, CSPP1, LARS2, DROSHA, GGA2, RNPEP,
GDAP2, CACNA2D3, MAPK14, ZNF491, MIS18BP1, KLHL36, RNF38, CCL15-CCL14, MARCKS, TIMP1, ZMPSTE24, GPD2, EDEM1, C5orf58, TMEM176A, TCF21, DNAAF1, FNDC3B, RNF125, TMEM245, COL11A1, CWC27, INMT-MINDY4, SCML1, CUL3,
CHRNA1, CSF2RA, BRWD1, RGMA, DCN, PLIN5, TMEM126B, FBXL19, HSDL1, BTNL8, MINAR1, IL17RB, CPAMD8, MED15, SRPK1, RNF150, KCTD6, YY1, GAL3ST4, KCNJ15, MPV17, ZNF91, GLIS3, NNMT, TMBIM1,
SH3GL3, CDC42EP3, TBL1X, GPC1, BCL7C, UNK, ABCA4, USP9X, MEF2B, NREP, RPS3A, STRN3, RAB37, EFR3A, LRIG1, PCSK2, ETV1, ATL2, ANKRD1, TEX52, ZNF593, NCOA7, BRD2, ASNSD1, TCF7,
SCAMP5, CCDC85C, TUBD1, DNAJC24, MLLT11, FERD3L, DHX8, TEX26, FAM81A, PLEKHG6, DHX35, SRGAP2C, PARVA, VDAC3, PVALB, CSNK1A1, CREB5, CALR, RETREG1, DST, MPP7, ACSM3, TIMM10B, TPM1, NPEPL1,
TNS1, NRXN1, ADAMTS1, RAB27A, EEPD1, DUSP16, ARHGAP24, CDKL1, NDFIP2, LCMT1, NID2, PDSS2, BMP6, MAGI2, TRADD, RNF186, LRRC52, SLIT3, NECTIN2, CCND2, UBE2E1, MARVELD1, DTHD1, RNF213, C19orf53,
PON1, CHID1, FRMD6, SMARCA2, ZNF670-ZNF695, PPFIBP2, S100A13, UNCX, TRAJ9, DPH2, RAB5B, TRAPPC14, BLOC1S5-TXNDC5, ZNF7, ADGRV1, RMDN1, CLRN2, TNKS, SLC37A3, PIGBOS1, NRIP2, MLF1, ADHFE1, CDK12, MSI2,
BPTF, ZSCAN10, TAGLN, RAX2, TMED1, GPX8, GSAP, CARMIL1, ZNF212, TRAJ27, OLFM2, NME1, STAG2, CA2, TMEM131L, TCF4, LRRN1, FBXO36, FBXW7, RAPGEF5, HINT2, LRRC56, MELTF, TMEM255B, PLA2G4E,
CNOT8, PITPNB, RAMAC, BROX, CTNNA1, ATP8B4, NLRC5, GNAL, HRCT1, TBX15, PDHA1, RAB3B, STMN1, ATXN2, DRC3, MZT2B, B4GALNT3, FH, RNF183, CEMIP, ANPEP, NDUFA9, NHERF1, CRACDL, EOLA1,
COL1A1, MYO5A, MSTN, HDAC7, NFIB, FSD2, RASSF8, ATP9B, MAPK8IP1, ITIH4, CPM, SYNE1, CHGA, SERPINB10, DCUN1D2, ATG101, RICTOR, CNOT2, BDNF, CAPN8, PRMT7, NGEF, EPB41L5, ARHGEF17, VIL1,
CCNL1, TERF2, PCSK9, ST6GALNAC6, FLII, LRMDA, CFAP100, ACSL4, KAT6B, CALCA, PLP1, TRAF1, PROX1, SRFBP1, JAG1, B4GAT1, ASB4, TRIM71, BRINP2, PLB1, NUFIP2, GRB10, PPARGC1B, SMPDL3A, C10orf71,
DAP3, HOXC10, SCAF11, DLC1, ZDHHC23, DIO3, WDFY3, C20orf141, GLI3, ADAMTS9, BHLHE40, SLC25A15, RTTN, RBM7, IL1R1, NUAK1, CIPC, SORBS2, MOB3B, CEBPE, CABP2, CLASP1, WWTR1, LAPTM5, SBSPON,
RNF34, POLI, CA3, C2orf92, EPHA3, CHMP2B, ZNF827, SMARCA4, ARRDC3, COPZ1, FIGN, AMER1, INPP5D, MINDY3, HOXA9, P3H4, NUMA1, HJV, EMILIN2, CADM1, ADAM12, TMEM200C, PBX2, EFS, SACS,
IGF1R, BCOR, ARL8B, ITPK1, TLE4, SNTG2, RHOBTB1, TWF1, LARGE2, DNAAF5, BLVRB, TRBV24-1, SPIN1, PEX2, MRO, ARHGAP28, SPIN2A, NTF4, HEXB, TMX3, ALS2, HTR3A, ZNF680, PCBP4, CHRND,
SNX9, CPEB3, DNAJC18, DOP1A, PAXIP1, IL18R1, NEDD4, MAN1C1, CEP83, TMIE, CFAP206, TBL1XR1, MEPCE, MSL2, CKM, CCDC18, TAF5L, ACSM2B, DDAH1, NKAIN2, PSKH1, H3-3A, KCNQ4, SKIC3, CORO1B,
ATOSA, BMP5, CHPF, NTF3, INTS11, ANKRD23, ZNF717, SLC25A12, MAMSTR, PPP4R3B, DNAH17, CALCOCO2, COX6A1, PABIR3, DENND1A, ZRANB3, IKBKG, SAPCD2, DCAKD, KAZALD1, MMP14, FGFR2, HYDIN, CLSTN3, EGLN3,
MOV10L1, CALCB, C11orf52, USP31, LY6G6E, C3orf85, UTS2B, PCDH20, ATP5MC2, SH3RF2, STK17A, AHCYL1, APLP2, GPR162, CCDC174, ATP5PD, RAB10, ATOSB, PLCXD2, TBC1D10A, AKT2, GFOD2, TLR1, PARVB, ENAH,
NUP98, DEPDC7, RRM1, ALG10, DAPP1, CCDC91, KIAA1614, ZFAT, ZYX, SGCE, DRC2, ZNF517, FARP1, COL24A1, IL4R, H2AC25, MYL1, CALCRL, ZBTB40, FYN, SPRY4, SYNJ2BP, SAMD13, DIP2B, FUZ,
ZNF655, FRRS1, PDK3, DPF3, HELZ, SNAP23, ZNF175, ANKIB1, ELAVL4, ACTA2, RBM38, CCN2, ZNF195, LGALS14, PLAU, ALG1L1P, IRX3, COMMD10, FAN1, KLHL41, WDR37, TDRKH, METTL9, PMAIP1, ZNF426,
CHDH, PRRT3, ZBED5, PRLR, TBC1D31, CILP, TANGO2, HMGB1, SEMA5A, ACVRL1, LPAR6, TUBA4A, BACH2, AIG1, USP29, COPS8, SLC22A23, PAMR1, UBTF, R3HDM2, ARIH2, CHST2, TIMM9, LIM2, VAX2,
EIF2B4, SCN1B, ATAD1, TM9SF3, TSPAN31, ARAP2, CCDC9B, ARMH1, ZDHHC14, CRLS1, ZNF562, WDFY4, AIFM2, ZFP91-CNTF, ZNF516, TFDP1, TANC2, ESRRG, GHR, GPT, HMCN2, MEIS1, COL5A1, KRT72, LIPT1,
HES6, RAI14, DBNDD1, LURAP1L, NCOA1, LZTS1, IDE, CRCP, ITGA5, SIN3A, ANKRD28, ATP6V1D, TRPM4, MCCD1, LSM5, IFI6, NBAS, REST, G3BP1, ATP11A, CCNI, DAZAP1, RNF212B, ATP7B, MCOLN3,
TFF3, SPEG, TRIP12, RPS19, ZNF853, NHSL3, LBH, FNDC11, HADH, AMOTL2, ALDOA, BAIAP2L2, ADPRHL1, HTR2B, CARS2, IFI27L2, TAGLN2, CTSV, PRM3, FAR1, SYT14, TAFA1, NBEAL1, PGF, UQCRC1,
PHF20L1, FIBIN, GOLIM4, MARK2, RAD54L, HPGD, CBFB, CPNE8, CHRNA9, CCZ1B, DAG1, SULT1A1, SDK2, SH3YL1, SDHA, TIE1, WASHC3, WIPI2, LRRC30, CSDE1, CYP2S1, EEF1A1, SPRY2, RPTOR, NEK2,
ANXA4, LAMP5, MINK1, NUB1, ZNF106, HNRNPLL, KCNN2, TDRD1, THUMPD2, AVL9, LRP2BP, RASSF10, OAT, GPR141, INTS13, OLFM3, MED30, CNEP1R1, EPB41L3, CCDC8, PNKD, LPP, DIAPH3, ZFHX4, SCG5,
SEC14L6, F2RL2, NIF3L1, RMC1, OPALIN, MFAP4, CAND1, FAM161B, GALNT13, PTP4A2, C2CD5, POLRMT, SACK1F, SLC2A3, FBXO17, SLC16A6, BSPRY, AKT3, ADGRF1, GRM7, HDAC4, KRT8, KIF9, RSRC2, JADE1,
MRPL45, RBMX, CRYAB, AXIN2, YARS1, MRPL11, AMMECR1, TOR3A, MED25, BMPR1A, CX3CR1, OSBPL9, ZDHHC24, OTOS, H2BC18, HEATR3, AAAS, JAKMIP2, APPL2, GPR176, DUSP14, MLLT1, FUNDC2, STX5, UNC5B,
SYNC, TRERF1, LINS1, FAM228B, DNAJB12, FABP12, RMP64, RBMXL1, PRDX2, DHODH, RND1, ADRA1B, LPIN1, GLI2, YTHDF1, SMC4, ZCCHC24, ANGPT1, EAPP, CTXN3, TLE1, TCF7L1, NAPSA, RNF145, DDX17,
POGLUT2, POPDC3, NFATC3, SAMD11, SSH1, TUFM, EPN3, LYSMD1, PDE11A, PTN, SMURF2, CABLES1, HYPK, DAB2, FANK1, FAM110B, STX18, KRT6A, ZNF365, CHRM5, ZNF549, ZNF197, ARHGAP11B, GC, RBM43,
SEC16B, ACSF2, PDE6B, ANO6, CNR1, CDK18, CS, SLC36A1, SLC46A2, STC1, PDZD7, ZCCHC2, ODAD2, LANCL2, DHPS, DDX4, PRKAG2, DSN1, ATP6V1H, CCDC82, NBR1, GPR27, RAB11A, PLA2G6, LTBP4,
CYYR1, FDXR, TMF1, PRSS51, TMPRSS2, OAS1, SMAD7, CHD7, HDAC1, SGPP2, LRRC42, CNTNAP2, SASH1, CSNK1G1, TECPR1, ZNF280D, TMEM184A, POM121C, GLUL, POU2AF1, CMYA5, KCNMB2, NT5DC1, STK25, INCA1,
SLC35C1, CHST4, BSCL2, SLC7A11, AK5, ALDH3A1, MEOX1, LGI1, GTF3C1, INTS6L, DNASE1L3, SLITRK6, ARHGAP5, CTNNA2, FAM184B, XPNPEP2, PLIN3, ACTN1, GAS7, NFE2L2, GBP5, DKK2, NADSYN1, AKAP19, MYF5,
TXNL4A, TNNC1, ARMC1, TNFAIP8, PRUNE2, CREB3L4, ACACB, SLC27A1, FXYD1, HOXA7, HOXC6, FGF23, SAXO1, LRRC23, SENP8, GSX1, LIFR, DHRS7, TUBGCP3, HMGB2, ZMAT5, KL, ATP6V1C2, CHD5, ATP1A2,
CLCF1, RUNX1T1, H1-4, ARID1A, SLC1A5, KIAA1191, C1orf54, HASPIN, PTK2, MINAR2, HIP1R, RAB36, MAGEE2, TMC2, RNF152, FAP, CARM1, HUNK, RGS4, UBR7

Transcription factor: SIX2 (SIX homeobox 2)
